Organism: Homo sapiens
Source: miEAA, NPInter mature

microRNAs (1):
- hsa-miR-106a-3p

microRNA set: AC087392.1
